Set: hypertropia
Species: Homo sapiens
Database: Harmonizome dataset DISEASES Text-mining Gene-Disease Association Evidence Scores
Set type: disease
Association: gene-disease associations from automated text-mining of biomedical literature
Measurement: association by text-mining

Genes (8):
- KIF21A (kinesin family member 21A)
- FUT3 (fucosyltransferase 3 (Lewis blood group))
- PRSS21 (serine protease 21)
- LAX1 (lymphocyte transmembrane adaptor 1)
- FOXL2 (forkhead box L2)
- FGFR3 (fibroblast growth factor receptor 3)
- FGFR2 (fibroblast growth factor receptor 2)
- TTR (transthyretin)
